Organism: Homo sapiens
Source: Rat Genome Database disease ontology annotations
Evidence codes: EXP inferred from experiment; IAGP association of genotype and phenotype

Genes annotated directly (1):
- PROC (protein C, inactivator of coagulation factors Va and VIIIa): EXP from CTD PMID:14707701; IAGP from ClinVar; IAGP from ClinVar PMID:10805275; 7 more

Further genes annotated to more specific terms (5):
- CLCN2 (chloride voltage-gated channel 2)
- GGCX (gamma-glutamyl carboxylase)
- PC (pyruvate carboxylase)
- SERPINE1 (serpin family E member 1)
- VWF (von Willebrand factor)

Disease: protein C deficiency
A thrombophilia that is characterized by recurrent venous thrombosis and that has material basis in heterozygous mutation in the PROC gene on chromosome 2q14.
Identifier: DOID:3756
Synonyms: Hereditary Thrombophilia Due To Protein C Deficiency; Protein C Deficiencies
Parent terms: is a autosomal dominant disease; is a thrombophilia; is a blood protein disease; is a Inherited Blood Coagulation Disease
Child terms with annotated genes: Acquired Protein C Deficiency (1); Congenital Thrombotic Disease, due to Protein C Deficiency (5)
